Organism: Homo sapiens
Source: ChEA3 tissue library, osteoblast
Content: genes co-expressed with the factor in samples of this tissue

Co-expressed genes (300):
PHF3 TRAPPC3L B4GALNT2 SMAD2 ADAM32 LHFPL5 AGO3 RP11-226E21.4 BAZ2B DELEC1 RP11-749H20.3 FCRL5 ASPA ZNF562 CCDC169 POU5F2 NOTCH2NLA SERPINA10 ARHGAP15 CYP46A1 TBC1D32 SLC1A6 CFAP69 ERVW-1 SLC22A25
SPATA6L ZNF557 RP11-9J18.1 ZNF264 ANKRD20A19P EPC1 GTF2IP7 ZNF121 LRIG2 CIAO2AP1 TIGD1 HMGB1P23 NRSN1 FBXO15 AP3B2 PPEF2 TOR1AIP2 PIAS2 RP11-453N18.1 RP11-646I6.3 RP11-320P11.1 SPATA17 RP11-384L8.2 ZNF717 ZNF442
LECT2 ZNF765 GDAP2 MS4A6A ICA1L NXNL2 ZNF780A SFT2D2 MEGF11 CD6 EFCAB12 VNN3P MPV17L RP11-467I20.4 ZNF268 AP002962.1 PLLP DIP2C-AS1 MAPK9 EFCAB6 DIPK2B DNM1P51 RGSL1 H2BC15 DNAH7
RP11-484L7.2 ZNF490 H2BC7 RP11-386I23.1 ADH4 ZNF429 FYB2 ZNF652 SLC24A2 PCCA GPR137C ANKRD30BL KANSL1L RP11-98J23.1 ADGB AC000367.1 PLCG2 ERVFRD-1 APLF H4C3 EFCAB3 H1-4 TEX9 MPPED2 RPS4XP5
DYNAP EYS H2BC3 RP11-176H8.1 ZBP1 GOLGA2P5 ACSM3 CTB-159G17.4 PATE4 RP1-27C22.1 ZNF568 STXBP4 SLC25A51 RIMBP3C ZNF141 ELOA3P ZBTB20 AC005086.3 H1-5 ANKAR RP11-455G16.1 KIAA0825 ZNF430 SLC25A47P1 H2AC12
CCDC171 AP000769.1 HLA-DPB2 B3GAT1 EML6 H2AC17 PCDHGB8P H3C10 PRDM5 RP11-1J11.1 ZNF844 ZNF250 H4C16 RP1-102G20.4 USH2A ZNF451 RP1-34B20.21 SHOC1 H4C6 ANKRD36BP2 RP11-454F8.2 H2AC21 KCNJ13 STON2 HIPK3
FBXL20 ARIH1 CHCHD4P5 KLHL24 RP11-277I20.2 RP11-124L9.2 OFD1P17 CTD-2008O4.1 DNAH14 HSBP1P1 H4C4 NFU1P2 TRAPPC2P2 AC016549.1 ZSWIM1 ELOBP4 UHRF2P1 MRPS21P7 LIN7C APOL4 SULT1C5P SMG1P3 RP4-777G9.1 OMG RAB37
H4C5 RPS3AP42 TBL1XR1 AP000857.2 EIF4E2P1 KCNV1 HLA-Z TCP11L2 RP11-81B10.2 OR3D1P RPS26P5 AC007327.6 AC083875.2 AC004945.1 H2AC14 RP11-410C4.2 ZNF8 H3C11 TTC34 RP11-21M7.2 PTEN SENP5 SNRPGP18 TAS2R30 ACSM2B
INMT TMEM14EP PRR13P1 RB1CC1 TMC2 RP11-475E11.2 GCSAML EVI2A UGT1A1 MTRNR2L10 CTD-2554C21.2 DUTP7 MARK2P8 FMO5 CTB-20D2.1 ANGEL2 ZNF280D AL358113.1 HECA PHB1P2 RP11-484L7.1 ILF2P1 AC093084.1 H2AC19 NDUFB9P1
H2AC4 RP11-3K24.3 RPL36AP48 SCAI ZNF460 RP11-393I2.2 RPS16P5 RP11-272L13.4 H3C3 TAS2R9 TAC4 RSU1P3 RP11-157K17.5 DNAI4 BMP2KL CAPS2 IL7 POU5F1P5 RTL1 INTS6 RP11-673D15.7 ANGPTL3 ATL3 INSL6 ITPRID1
ANKRD44 ANKRD36C SMG1P1 H2BC13 APOBEC4 RP11-144O23.22 RP11-5N19.3 SLC60A2 H4C2 TRPS1 MAGI2 ZNF814 IGFL4 TRAF3IP3 LCLAT1 C6orf163 FMO3 RP11-170N16.2 MKRN5P GPR22 H2AC13 NIP7P3 ZNF124 ZNF571 DYNC2H1
TNRC6B SPATA31G1 MARCKSL1P2 H3C2 RP11-532F6.2 PSAPL1 RP11-795J1.2 TMEM33 BMS1P22 SBF2 RP11-430H12.2 USP3 FGF13 SLCO4C1 PTPRC ERBIN CCL16 BICC1 SNX2P2 BRWD1 CLLU1 MTRNR2L13 RP11-252A24.2 H2AC20 RP11-666A8.11

Transcription factor: ZNF426 (zinc finger protein 426)
